L-alanine:glyoxylate transaminase activity
Arabidopsis thaliana, Gene Ontology annotations

Catalysis of the reaction: L-alanine + glyoxylate = pyruvate + glycine.

Identifier: GO:0008453
Synonyms: alanine-glyoxylate aminotransferase activity; alanine-glyoxylate transaminase activity
Parent terms: is a L-alanine:oxo-acid transaminase activity
Aspect: molecular function
Evidence codes: EXP inferred from experiment; IBA biological aspect of ancestor; IDA direct assay; IEA electronic annotation

Genes annotated directly (6):
- AGT (alanine:glyoxylate aminotransferase): enables, IDA PMID:11309139; EXP PMID:18235971; EXP PMID:23098902; IEA; 1 more
- AGT2 (alanine:glyoxylate aminotransferase 2): enables, IEA; IBA
- AGT3 (alanine:glyoxylate aminotransferase 3): enables, IEA
- AOAT2 (alanine-2-oxoglutarate aminotransferase 2): enables, IDA PMID:12529529; IEA; IBA
- GGT1: enables, IDA PMID:12529529; IEA; IBA
- PYD4 (PYRIMIDINE 4): enables, IEA
